FOXO4 (forkhead box O4)
Homo sapiens, ChEA3 tissue library, ovary

Content: genes co-expressed with the factor in samples of this tissue

Co-expressed genes (300):
SCAP ANKS1A MXD4 TMEM94 PHF8 FAM53B NFIC VASH1 SYNGAP1 AP2A1 FHIP1B CTDSP2 SLC38A10 SARM1 MAU2 GAA RAB11FIP3 LAMB2 PGAP6 TMEM8B ELN FYCO1 RERE ZMYM3 KMT2D
TBC1D16 CASP9 TECPR1 ACSS1 AC027682.1 DLG5 ATP13A1 CLSTN1 EEF2K SCYL1 LZTR1 KDM4B UVSSA PTOV1 IFT140 KDM5C HDAC5 PRR12 DGCR2 HDAC4 TCAF1P1 EP400 TBC1D9B ZNF687 WFS1
TAB1 SMARCC2 MCOLN1 NUDT16 SRCAP CDK18 CTIF EML3 PRKCSH TET3 PCNX3 WDR13 PHRF1 ARSA FKBP8 HTT EHMT2 LRP5 FXYD6 IGF1R XAB2 ENTPD6 RUSF1 LRP1 VPS51
TRAPPC14 USF2 RAB43P1 ZER1 FAM219A ZNF142 NEURL4 AMBRA1 OS9 THNSL2 IRF2BPL DAB2IP ABCA2 AHDC1 CANT1 STAB1 EPN3 CORO1B CAMKK2 STK11 ZNF862 SETD1B RAPGEF1 RNPEPL1 MAGED4
CRAMP1 UBAP2L ZSWIM5 PRPF40B AOC3 MED16 AARS2 CTD-2192J16.24 SYS1-DBNDD2 KMT2B EHD3 MTCL2 GRK2 SIN3B SPHK2 CUL7 DNAJC5 BRD1 RPTOR NCOR2 CTSF MAN2C1 CIITA TIMM29 NOVA1
NUMBL SDF4 LEMD2 KCNQ1 TSHZ2 TLE5 CLEC16A SETD1A SGSH PTPN23 PPP1R9B SUFU CDC42BPB PLXND1 CASKIN2 RP11-1212A22.1 TMC5 NFATC4 TBCD EPHB4 LONP1 ARHGEF17 FASN CTDSP1 VWF
LLGL1 FCGR2A LRP10 ITGA7 COL15A1 KLF13 WWC3 CTBP1 MEGF8 OBSCN TRIB2 PTPRS ADGRA2 PRMT6 TSPYL2 WDTC1 NPHP4 CXXC1 ZNF710 SBF1 PTDSS2 ZC3H4 ZNF618 VEGFB LPAR2
SH3GL1P3 WASH6P LSS LRRC47 PLXNB2 NISCH B4GALT7 PNPLA6 BTBD2 ZNF335 CLPTM1 IP6K1 MIB2 RAB6B SEPTIN6 ERN1 SNED1 LDB1 KATNIP PACS2 LRSAM1 FAAP100 RAI1 CYBC1 RNF31
AKT1 PDE1B SRRM2 CSNK1D FBXL14 RXRA TSC2 MED24 SOX13 RP1-130L23.1 MARK4 MAPKAPK2 AVIL PKN1 SLC22A23 TRAPPC9 CHAD CNTFR INSR SNX18 FADS2 SUN2 AC007192.4 USP20 MED25
HCFC1 FGD3 TMEM127 METTL13 SART1 NACAD ANKRD52 KCNH2 NINL FNTB SPTBN2 UNC5C HSPG2 NAXD DMPK NPEPL1 TNRC18 EHMT1 ANAPC2 IGSF8 CROCC SIDT2 TNK2 RALGDS PRMT2IP
ZNF497 NYNRIN BCL9L FBH1 EMILIN2 CTD-2574D22.6 RBM10 NATD1 ARHGEF40 SLC25A22 CYTH1 KLHL36 WASH3P TRRAP DOK6 SPNS1 ASAP3 TMCO6 SLC27A3 PER1 ZSCAN25 DNAAF5 NT5DC2 LSM14B MARF1
TOM1L2 NUMA1 RP5-877J2.1 ZBTB7B OGFOD3 ZNF512B ANKRD13D HERC2 PLXNB1 SGSM3 TBC1D17 DCANP1 CLPTM1L PLOD3 UNKL GMIP ORMDL3 MEGF6 SLC35D1 AP1B1 RP11-514P8.6 RBP1 SLC26A11 GREB1 KCNA3
